positive regulation of neuron apoptotic process (GO:0043525)
Danio rerio, FishEnrichr library GO Biological Process GeneRIF

Set type: genes linked to the term through PubMed papers that mention both

Genes (9):
566638, cdh4, cdk10, ctbp2l, elocb, leo1, olig4, prdm1a, raf1a
